hypothyroidism, congenital, nongoitrous, 2
Homo sapiens, GenCC gene-disease validity submissions

Identifier: MONDO:0024264

Genes (1):
- PAX8 (paired box 8): strong (autosomal dominant, Labcorp Genetics (formerly Invitae)) PMID:15863666 PMID:20302910; definitive (autosomal dominant, G2P) PMID:9590296 PMID:11232006; strong (autosomal dominant, PanelApp Australia) PMID:9590296 PMID:11232006
